Organism: Mus musculus
Source: miEAA, NPInter mature

microRNAs (3):
mmu-miR-1197-3p mmu-miR-495-3p mmu-miR-139-5p

microRNA set: Dr1
